# solute:proton symporter activity (GO:0015295)

Organism: Saccharomyces cerevisiae
Source: YeastEnrichr library GO Molecular Function 2018
Set type: genes annotated to a Gene Ontology molecular function

Genes (35):
HXT4 HXT17 YFL040W HXT15 YBR220C MAL11 YDL199C HXT10 HXT9 YBR219C HXT7 STL1 MAL31 RGT2 JEN1 HXT3 CIN10 GAL2 SNF3 HXT13 MPH3 MPH2 HXT14 HXT1 HXT8
HXT16 PTR2 HXT2 PHO84 HXT6 SMF1 ITR1 HXT11 HXT5 ITR2
